Callospermophilus saturatus: curated Gene Ontology annotations
Source: UniProt-GOA
Evidence codes: ISS sequence or structural similarity

mitochondrial inner membrane (cellular component, GO:0005743)
- MT-CYB (Cytochrome b): located in, ISS
